# guidance

Organism: Homo sapiens
Source: Harmonizome dataset GeneRIF Biological Term Annotations
Set type: biological term
Association: gene-biological term associations from literature-supported statements describing functions of genes
Measurement: association by literature curation

Genes (53):
- FOXP1 (forkhead box P1)
- IDH1 (isocitrate dehydrogenase (NADP(+)) 1)
- MMP7 (matrix metallopeptidase 7)
- NAV1 (neuron navigator 1)
- HLX (H2.0 like homeobox)
- BMP6 (bone morphogenetic protein 6)
- NEO1 (neogenin 1)
- SEPTIN2 (septin 2)
- UQCC1 (ubiquinol-cytochrome c reductase complex assembly factor 1)
- UNC5B (unc-5 netrin receptor B)
- BCAR1 (BCAR1 scaffold protein, Cas family member)
- BRAF (B-Raf proto-oncogene, serine/threonine kinase)
- ASGR1 (asialoglycoprotein receptor 1)
- SEPTIN6 (septin 6)
- MMP8 (matrix metallopeptidase 8)
- MMP3 (matrix metallopeptidase 3)
- BMP2 (bone morphogenetic protein 2)
- ROBO1 (roundabout guidance receptor 1)
- TRPC1 (transient receptor potential cation channel subfamily C member 1)
- RRAS (RAS related)
- FKBP4 (FKBP prolyl isomerase 4)
- DSCAM (DS cell adhesion molecule)
- EN2 (engrailed homeobox 2)
- SOX18 (SRY-box transcription factor 18)
- CDH1 (cadherin 1)
- KIAA0319L (KIAA0319 like)
- PTK2 (protein tyrosine kinase 2)
- ROBO3 (roundabout guidance receptor 3)
- WT1 (WT1 transcription factor)
- RGMA (repulsive guidance molecule BMP co-receptor a)
- ZIC3 (Zic family zinc finger 3)
- DACH1 (dachshund family transcription factor 1)
- USP33 (ubiquitin specific peptidase 33)
- KIAA1191 (KIAA1191)
- RAC1 (Rac family small GTPase 1)
- SEPTIN7 (septin 7)
- TUBB3 (tubulin beta 3 class III)
- GNAI2 (G protein subunit alpha i2)
- VEGFA (vascular endothelial growth factor A)
- NPPB (natriuretic peptide B)
- FOXP2 (forkhead box P2)
- CHL1 (cell adhesion molecule L1 like)
- DRAXIN (dorsal inhibitory axon guidance protein)
- SLIT2 (slit guidance ligand 2)
- ZEB2 (zinc finger E-box binding homeobox 2)
- MID1 (midline 1)
- DPYSL2 (dihydropyrimidinase like 2)
- RTN4R (reticulon 4 receptor)
- RACK1 (receptor for activated C kinase 1)
- BACE1 (beta-secretase 1)
- TUBB2B (tubulin beta 2B class IIb)
- ABCC11 (ATP binding cassette subfamily C member 11)
- SEMA4D (semaphorin 4D)
